Organism: Drosophila melanogaster
Source: FlyEnrichr library GO Molecular Function 2018
Set type: genes annotated to a Gene Ontology molecular function

Genes (26):
- CalpB (Calpain-B)
- Drice (Death related ICE-like caspase)
- CtsL4 (Cathepsin L4)
- Dronc (Death regulator Nedd2-like caspase)
- Dredd (Death related ced-3/Nedd2-like caspase)
- CtsK1 (Cathepsin K1)
- Atg4a (Autophagy-related 4a)
- CtsL2 (Cathepsin L2)
- Swim (Secreted Wg-interacting molecule)
- Damm (Death associated molecule related to Mch2 caspase)
- CtsK2 (Cathepsin K2)
- Atg4b (Autophagy-related 4b)
- Decay (Death executioner caspase related to Apopain/Yama)
- CG12163
- CtsL1 (Cathepsin L1)
- CtsB (Cathepsin B)
- CalpC (Calpain C)
- Usp7 (Ubiquitin-specific protease 7)
- CalpA (Calpain-A)
- Dcp-1 (Death caspase-1)
- Sras (severas)
- Strica (Ser/Thr-rich caspase)
- CtsL3 (Cathepsin L3)
- Usp47 (Ubiquitin specific protease 47)
- sol (small optic lobes)
- CG6337 (uncharacterized protein)

Set: cysteine-type endopeptidase activity (GO:0004197)
